GO term: chemorepellent activity
Species: Mus musculus
Database: Gene Ontology annotations
Description: Providing the environmental signal that initiates the directed movement of a motile cell or organism towards a lower concentration of that signal.
Identifier: GO:0045499
Synonyms: chemorepellant activity
Parent terms: is a receptor ligand activity
Aspect: molecular function
Evidence codes: IBA biological aspect of ancestor; IDA direct assay; IEA electronic annotation; IMP mutant phenotype; ISO sequence orthology

Genes annotated directly (11):
- Apoa1 (apolipoprotein A-I): enables, IEA; ISO
- Dpp4 (dipeptidylpeptidase 4): enables, IEA; ISO
- Efna5 (ephrin A5): enables, IDA (occurs in retinal ganglion cell; occurs in retina) PMID:15996548
- Epha7 (Eph receptor A7): enables, IDA (occurs in retinal ganglion cell; occurs in retina) PMID:15996548
- Flrt2 (fibronectin leucine rich transmembrane protein 2): enables, IDA (occurs in neuron; occurs in hippocampus) PMID:21673655; IEA
- Flrt3 (fibronectin leucine rich transmembrane protein 3): enables, IDA (occurs in neuron; occurs in hippocampus) PMID:21673655; IEA
- Nrg1 (neuregulin 1): enables, IDA PMID:22376909; IBA
- Nrg3 (neuregulin 3): enables, IDA PMID:22376909; IBA
- Sema3a (sema domain, immunoglobulin domain (Ig), short basic domain, secreted, (semaphorin) 3A): enables, IDA (occurs in neuron; occurs in dorsal root ganglion) PMID:11683995; IDA (occurs in neuron; occurs in cervical ganglion) PMID:11683995; IDA (occurs in neuron; occurs in dorsal root ganglion) PMID:12435358; IDA PMID:15814794; 1 more
- Sema3f (sema domain, immunoglobulin domain (Ig), short basic domain, secreted, (semaphorin) 3F): enables, IDA (occurs in neuron; occurs in cervical ganglion) PMID:11683995; IDA (occurs in neuron; occurs in dorsal root ganglion) PMID:12435358; IDA (occurs in migratory trunk neural crest cell; occurs in trunk mesenchyme derived from neural crest) PMID:16319111; IBA; 2 more
- Slit2 (slit guidance ligand 2): enables, IMP PMID:14960623

Genes annotated directly: enables, IBA (18):
Sema3d, Sema3c, Sema5a, Sema6b, Sema6d, Sema3g, Sema3e, Sema6a, Sema4c, Sema4b, Sema3b, Sema6c, Sema4f, Sema4d, Sema4a, Sema7a, Sema4g, Sema5b
